KRT36 (Homo sapiens): relations recorded in MSigDB transcription factor motif sets

KRT36 has its expression controlled by ATF4; ATP12A; CDX2; CEBPA; DBP; GTF2A1; GTF2A2; LEF1; MAFG; NFE2L1; NFE2L2; REL; RELA.